GO term: Vps55/Vps68 complex
Species: Bos taurus
Database: Gene Ontology annotations
Description: A membrane-associated protein complex that is required for a late stage of endosomal transport. In budding yeast, this complex consists of Vps55p and Vps68p proteins.
Identifier: GO:0034424
Parent terms: is a membrane protein complex; part of endosome membrane
Aspect: cellular component
Evidence codes: IBA biological aspect of ancestor

Genes annotated directly (3):
- LEPROT (leptin receptor overlapping transcript): part of, IBA
- LEPROTL1 (leptin receptor overlapping transcript like 1): part of, IBA
- TMEM50B (transmembrane protein 50B): part of, IBA
